Relations of Saccharomyces cerevisiae PPA2 in curated interaction databases, through Pathway Commons

PPA2 interacts with NAB2 (BioGRID) [PMID 19840948]; PEX14 (IntAct/BioGRID) [PMID 18719252]; SSA1 (IntAct) [PMID 23217712].